Organism: Homo sapiens
Source: ChEA3 tissue library, liver
Content: genes co-expressed with the factor in samples of this tissue

Co-expressed genes (300):
KDM3B, CCDC14, ZKSCAN8, PDS5A, EIF4B, TPR, SETD2, XPO1, NEMP1, HEATR1, ZFC3H1, TCF20, NSD1, TASOR2, CBX5, NUP153, OGA, MTR, MED13L, BAZ1B, AHCTF1, DCAF16, NF1, CKAP5, MGA,
CCNT1, FUBP1, SRSF1, DIP2B, BAZ2A, ZNF609, CPSF6, BOD1L1, OGT, TET3, WAC, CEP192, RNF169, ARID2, TNKS, SPG11, PAXIP1, TASOR, STRN, DHX9, NIPBL, NSD2, RALGAPB, TRIP12, U2SURP,
CNOT1, ZFP62, NSD3, KANSL1, KNTC1, NR2C2, PRR14L, DIDO1, CHD8, CEP295, ICE1, ALMS1, SMCR8, POLA1, MSH6, WNK1, RLIM, TOPBP1, PICALM, INO80, TOP2B, HUWE1, RFWD3, USP32, ZNF621,
TMED8, ELK4, XPO4, MED14, DDX17, BCLAF1, ZNF217, RICTOR, NUP205, SF3B3, PUM2, ANAPC1, DHX15, MKI67, SMCHD1, VPS13C, TRIM33, NOTCH2, GTF3C4, USP9X, CENPF, CLASP2, UBR5, SPEN, CLTC,
BRWD3, SMARCC1, IPO7, PTBP3, FRYL, USP24, LHX4, ASXL2, ZNF37BP, NCOA3, DYRK1A, EP300, HIPK1, HNRNPA1, ZNF207, MECP2, ZFYVE26, RAB3GAP2, QSER1, USP37, RANBP2, DDX6, PTAR1, HECTD4, CHD4,
DMTF1, EPRS1, PCM1, VPS13D, PCF11, PRP4K, NUP50, RBM27, TANC1, SIN3A, USP34, APC, BICRAL, PCNX4, UBXN7, SYNCRIP, EEIG2, STIL, ECPAS, SENP1, SMC1A, SETX, SMC4, PRKDC, HNRNPU,
YLPM1, NAA25, ADNP2, LMNB1, AFF1, SCAF8, ZNF623, SCAF11, DICER1, POU2F1, TEAD1, EIF3A, RABGAP1, MACROH2A1, PIKFYVE, UBN2, KIF11, FANCI, MED23, SMC2, LARS1, RP11-536L3.4, TTF2, TP53BP1, NUCKS1,
RBM26, TCERG1, CEP97, GSK3B, MATR3, INTS2, ZFP91, SUPT16H, MED13, KPNB1, TCF12, CSDE1, TMPO, TOP2A, ASPM, DHX40, WDR35, EPG5, UTP20, GPSM2, NUP214, NCAPD2, CIT, ASH1L, ABCC5,
NUP133, RIF1, TAF1, HLTF, CAPRIN1, DTL, GIGYF2, BRIP1, GMPS, CAND1, CCP110, GAPVD1, C2CD5, IPO9, RBM12B, ATP7A, RCOR1, ANKHD1-EIF4EBP3, FOXJ3, MCM8, MLLT10, HAUS6, AP2B1, DCAF1, LRBA,
ATR, NCOA6, ICE2, ARFGEF2, ZNF678, KNL1, EXO1, CHD3, CAMSAP1, LNPEP, RFX7, SLF2, TFCP2, WDHD1, PPIP5K2, BRCA2, ZBTB37, PPIP5K1, SYNJ1, ZNF740, CPSF2, MRE11, LDB1, GART, POLQ,
TICRR, ANKRD17, ZMYM4, CDC42BPA, HNRNPA1P49, ZFR, GAB1, MMS22L, ARHGAP11A, SON, RRM1, LATS1, HP1BP3, UBR1, KIF13A, LARP1, ZNF236, NUP160, IREB2, ZBTB26, ATG14, ZC3H11A, PHC3, CHML, SLK,
NUP98, WAPL, KIF23, GTF2I, TRRAP, SERBP1, RP11-477E3.2, AQR, DMXL1, ANKIB1, PDCD6IP, SUZ12, EYA3, KDM5A, NUP58, G3BP1, CIP2A, BTRC, UBE2CP1, BRCA1, HERC2, PHF6, IPO5, CHD6, MDN1

Transcription factor: SP1 (Sp1 transcription factor)
